PMC3138675__F2
Homo sapiens, Harmonizome dataset PFOCR Pathway Figure Associations 2023

Molecular mechanisms in hereditary cancer (Pathway Figure Optical Character Recognition, )

Study: PMC3138675
Link: https://pfocr.wikipathways.org/figures/PMC3138675__F2.html
Set type: pathway

Genes (7):
MTOR SMAD2 MDM2 SMAD4 APC SMAD3 PTEN
